Gene list: WTAP
Species: Homo sapiens
Database: Harmonizome dataset NURSA Protein-Protein Interactions
Description: Wilms tumor 1 associated protein. The Wilms tumor suppressor gene WT1 appears to play a role in both transcriptional and posttranscriptional regulation of certain cellular genes. This gene encodes a WT1-associating protein, which is a ubiquitously expressed nuclear protein. Like WT1 protein, this protein is localized throughout the nucleoplasm as well as in speckles and partially colocalizes with splicing factors. Alternative splicing of this gene results in several transcript variants encoding three different isoforms. [provided by RefSeq, Jul 2012] (NCBI Entrez Gene Database, 9589)
Link: http://www.ncbi.nlm.nih.gov/gene/9589
Set type: interacting protein
Association: protein-protein associations by co-occurrence of proteins in complexes recovered using IP-MS
Measurement: protein complex by immuno-precipitation followed by mass spectrometry

Genes (2):
ZC3H13, CBLL1
